microRNA set: regulation of mRNA splicing, via spliceosome (GO:0048024)
Species: Gallus gallus
Database: miEAA, GO Annotations indirect mature

microRNAs (2):
- gga-miR-199-5p
- gga-miR-23b-5p
